Organism: Xenopus tropicalis
Source: Alliance of Genome Resources disease annotations
Evidence codes: IEA electronic annotation

Associated genes (1):
- pstpip1 (proline-serine-threonine phosphatase interacting protein 1): implicated via orthology, IEA based on PSTPIP1 (Hsa)

Disease: PAPA syndrome
A syndrome that is characterized by pyoderma gangrenosum, pyogenic arthritis, acne and suppurative hidradenitis and heterozygous mutation in the PSTPIP1 gene on chromosome 15q24.
Identifier: DOID:0080519
Synonyms: familial recurrent arthritis; FRA; PAPAS; PYOGENIC ARTHRITIS-PYODERMA GANGRENOSUM-ACNE SYNDROME; pyogenic arthritis, pyoderma gangrenosum, and acne; pyogenic arthritis, pyoderma gangrenosum, and severe cystic acne
Parent terms: is a autosomal dominant disease; is a syndrome; is a acne; is a septic arthritis; is a pyoderma gangrenosum
